Vegetation
Homo sapiens, DisGeNET, all sources

UMLS: C1285498
Class: Anatomical Abnormality

Score below 0.1, mostly text-mined (67):
WLS NBEAL2 DBH EVI2A FN1 SOX10 FLVCR1 NBEAL1 ACAT1 ACLY AMH ASPA BCHE CAT TPP1 CRH CRP SLC25A10 DDT SARDH DNASE1 FBN2 GNA12 GPI GRN
TNPO1 MAT1A MT-CO1 PC PCK1 PLG POMC SRL SNRPB TAC1 TRN-GTT2-1 TTPA TYR TYROBP VIP VWF CLPP TNFSF14 NR1I2 PUM3 C1QL1 MORF4 MON1B ARC PADI4
PCSK1N SGSM3 SCARA3 OTUB1 CFC1 GRHL3 SAV1 ACD DHX40 LARGE2 CYP4V2 ADGRE4P STING1 TSPAN33 THEMIS EGOT HEAT2
